microRNA set: Igsf6
Species: Mus musculus
Database: miEAA, miRTarBase mature

microRNAs (2):
mmu-miR-3064-5p, mmu-miR-3085-3p
